# WWTR1-IT1

Organism: Homo sapiens
Source: Enrichr library lncHUB lncRNA Co-Expression
Set type: genes whose expression correlates most with the named gene across public RNA-seq samples
Resource: https://amp.pharm.mssm.edu/lnchub/

Genes (100):
- ADAM20 (ADAM metallopeptidase domain 20)
- AFG2A (AAA ATPase AFG2A)
- AGO3 (argonaute RISC catalytic component 3)
- ALMS1 (ALMS1 centrosome and basal body associated protein)
- ANKRD36 (ankyrin repeat domain 36)
- ANKRD36B (ankyrin repeat domain 36B)
- ANKRD36C (ankyrin repeat domain 36C)
- ANKRD61 (ankyrin repeat domain 61)
- ARID2 (AT-rich interaction domain 2)
- ASH1L (ASH1 like histone lysine methyltransferase)
- ATXN1 (ataxin 1)
- ATXN3L (ataxin 3 like)
- BDP1 (BDP1 general transcription factor IIIB subunit)
- BIRC6 (baculoviral IAP repeat containing 6)
- C11orf65 (chromosome 11 open reading frame 65)
- CCDC144A (coiled-coil domain containing 144A)
- CDR1 (cerebellar degeneration related 1)
- CPLANE1 (ciliogenesis and planar polarity effector complex subunit 1)
- DIP2C-AS1 (DIP2C antisense RNA 1)
- ELK4 (ETS transcription factor ELK4)
- ELOA2 (elongin A2)
- ELOA3BP (elongin A3 family member B, pseudogene)
- ELOA3DP (elongin A3 family member D, pseudogene)
- ELOA3P (elongin A3, pseudogene)
- ETDC (embryonic testis differentiation homolog C)
- FAT4 (FAT atypical cadherin 4)
- GCNT7 (glucosaminyl (N-acetyl) transferase family member 7)
- GDAP2 (ganglioside induced differentiation associated protein 2)
- GJA9 (gap junction protein alpha 9)
- GPR52 (G protein-coupled receptor 52)
- H2BC14 (H2B clustered histone 14)
- H4C5 (H4 clustered histone 5)
- HELZ (helicase with zinc finger)
- INO80D (INO80 complex subunit D)
- KCNRG (potassium channel regulator)
- KIAA0825 (KIAA0825)
- KIAA1328 (KIAA1328)
- KMT2C (lysine methyltransferase 2C)
- KMT2E (lysine methyltransferase 2E (inactive))
- LPP (LIM domain containing preferred translocation partner in lipoma)
- MAK (male germ cell associated kinase)
- MBD5 (methyl-CpG binding domain protein 5)
- MGA (MAX dimerization protein MGA)
- MTX3 (metaxin 3)
- NOTCH2NLA (notch 2 N-terminal like A)
- OCLM
- OR1L4 (olfactory receptor family 1 subfamily L member 4)
- OR1L6 (olfactory receptor family 1 subfamily L member 6)
- OR51I2 (olfactory receptor family 51 subfamily I member 2)
- OR52B6 (olfactory receptor family 52 subfamily B member 6)
- OR52E5 (olfactory receptor family 52 subfamily E member 5)
- OR52E8 (olfactory receptor family 52 subfamily E member 8)
- OR8B4 (olfactory receptor family 8 subfamily B member 4)
- OR8B8 (olfactory receptor family 8 subfamily B member 8)
- PBOV1 (prostate and breast cancer overexpressed 1)
- PHC3 (polyhomeotic homolog 3)
- POU5F2 (POU domain class 5, transcription factor 2)
- PRSS48 (serine protease 48)
- RC3H1 (ring finger and CCCH-type domains 1)
- RGPD5 (RANBP2 like and GRIP domain containing 5)
- RGPD6 (RANBP2 like and GRIP domain containing 6)
- RGPD8 (RANBP2 like and GRIP domain containing 8)
- SHPRH (SNF2 histone linker PHD RING helicase)
- SLC60A2 (solute carrier family 60 member 2)
- SPATA31G1 (SPATA31 subfamily G member 1)
- SPDYE1 (speedy/RINGO cell cycle regulator family member E1)
- SPDYE16 (speedy/RINGO cell cycle regulator family member E16)
- SPDYE2 (speedy/RINGO cell cycle regulator family member E2)
- SPDYE2B (speedy/RINGO cell cycle regulator family member E2B)
- SPDYE5 (speedy/RINGO cell cycle regulator family member E5)
- TAS2R13 (taste 2 receptor member 13)
- TAS2R19 (taste 2 receptor member 19)
- TAS2R3 (taste 2 receptor member 3)
- TAS2R30 (taste 2 receptor member 30)
- TAS2R31 (taste 2 receptor member 31)
- TAS2R39 (taste 2 receptor member 39)
- TAS2R4 (taste 2 receptor member 4)
- TAS2R50 (taste 2 receptor member 50)
- TEX47 (testis expressed 47)
- TNRC6B (trinucleotide repeat containing adaptor 6B)
- TSHZ2 (teashirt zinc finger homeobox 2)
- UBN2 (ubinuclein 2)
- VMP1 (vacuole membrane protein 1)
- VPS13B (vacuolar protein sorting 13 homolog B)
- WDPCP (WD repeat containing planar cell polarity effector)
- WDR74 (WD repeat domain 74)
- ZBED6 (zinc finger BED-type containing 6)
- ZBTB20 (zinc finger and BTB domain containing 20)
- ZBTB37 (zinc finger and BTB domain containing 37)
- ZFHX3 (zinc finger homeobox 3)
- ZFHX4 (zinc finger homeobox 4)
- ZNF124 (zinc finger protein 124)
- ZNF236 (zinc finger protein 236)
- ZNF407 (zinc finger protein 407)
- ZNF460 (zinc finger protein 460)
- ZNF462 (zinc finger protein 462)
- ZNF483 (zinc finger protein 483)
- ZNF717 (zinc finger protein 717)
- ZNF782 (zinc finger protein 782)
- ZNF805 (zinc finger protein 805)
